NRF1 (part 2 of 4)
Homo sapiens, Harmonizome dataset ENCODE Transcription Factor Targets

nuclear respiratory factor 1. This gene encodes a protein that homodimerizes and functions as a transcription factor which activates the expression of some key metabolic genes regulating cellular growth and nuclear genes required for respiration, heme biosynthesis, and mitochondrial DNA transcription and replication. The protein has also been associated with the regulation of neurite outgrowth. Alternative splicing results in multiple transcript variants. Confusion has occurred in bibliographic databases due to the shared symbol of NRF1 for this gene and for "nuclear factor (erythroid-derived 2)-like 1" which has an official symbol of NFE2L1. [provided by RefSeq, May 2014] (NCBI Entrez Gene Database, 4899)

Link: http://www.ncbi.nlm.nih.gov/gene/4899
Set type: transcription factor
Association: target gene-transcription factor associations by binding of transcription factor near transcription start site of gene
Measurement: transcription factor DNA-binding by ChIP-seq

Genes, continued:
ELOB ELOC ELOF1 ELOVL1 ELOVL2 ELOVL3 ELOVL4 ELOVL5 ELOVL6 ELP1 ELP2 ELP3 ELP4 ELP5 ELP6 EMB EMC1 EMC10 EMC2 EMC3 EMC4 EMC6 EMC7 EMC8 EMC9
EMD EME1 EME2 EMG1 EMID1 EMILIN2 EML2 EML3 EML4 EML5 EML6 EMP1 EMP2 EMP3 EMSY ENAH ENDOD1 ENDOG ENDOV ENGASE ENKD1 ENKUR ENO1 ENO1-AS1 ENO2
ENO3 ENO4 ENOPH1 ENOX1 ENPP2 ENPP4 ENPP5 ENSA ENTPD3-AS1 ENTPD4 ENTPD5 ENTPD6 ENTPD7 ENTPD8 ENTR1 ENY2 EOGT EOLA1 EOLA2 EOMES EP300 EP400P1 EPAS1 EPB41L2 EPB41L3
EPB41L5 EPC1 EPC2 EPCAM EPCIP-AS1 EPG5 EPHA2 EPHA4 EPHA6 EPHB1 EPHB4 EPHB6 EPHX1 EPHX2 EPHX3 EPM2A EPM2AIP1 EPN2 EPOP EPRS1 EPS15 EPS15L1 EPS8 EPSTI1 ERAL1
ERAP1 ERAP2 ERBB2 ERBIN ERC1 ERC2-IT1 ERCC1 ERCC2 ERCC3 ERCC5 ERCC6 ERCC6L ERCC6L2 ERCC6L2-AS1 ERF ERG28 ERGIC1 ERGIC2 ERGIC3 ERH ERI1 ERI3 ERICH1 ERICH5 ERICH6
ERICH6B ERLEC1 ERLIN1 ERLIN2 ERMAP ERMARD ERMN ERMP1 ERN1 ERO1A ERO1B ERP29 ERP44 ERRFI1 ERV3-1 ERVFRD-1 ERVK13-1 ESAM ESCO1 ESCO2 ESF1 ESPL1 ESR2 ESRP1 ESRP2
ESRRA ESS2 ESYT1 ESYT2 ESYT3 ETAA1 ETF1 ETFA ETFB ETFDH ETFRF1 ETNK1 ETNPPL ETS2 ETV2 ETV3 ETV5 EVC EVC2 EVI5L EVL EVPLL EVX2 EWSR1 EXD1
EXD2 EXD3 EXO1 EXO5 EXOC1 EXOC2 EXOC4 EXOC5 EXOC6B EXOC7 EXOC8 EXOG EXOSC1 EXOSC10 EXOSC2 EXOSC3 EXOSC4 EXOSC5 EXOSC6 EXOSC7 EXOSC8 EXOSC9 EXPH5 EXT1 EXT2
EXTL2 EXTL3 EYA1 EYA3 EZH1 EZH2 EZR F11R F13A1 F2R F2RL1 FA2H FAABTP FAAH FAAP100 FAAP20 FAAP24 FABP1 FABP5 FABP5P3 FADD FADS1 FADS2 FAF1 FAF2
FAHD1 FAHD2A FAIM FAM110A FAM111A FAM111B FAM114A2 FAM117A FAM117B FAM120A FAM120AOS FAM120B FAM120C FAM124A FAM131A FAM133B FAM135A FAM13B FAM13C FAM149B1 FAM151B FAM161A FAM161B FAM162A FAM163A
FAM167A FAM167B FAM168A FAM168B FAM171A2 FAM171B FAM174A FAM174B FAM174C FAM177A1 FAM184A FAM185A FAM193B FAM199X FAM216A FAM219A FAM219B FAM220A FAM221A FAM221B FAM222A FAM222B FAM227B FAM229B FAM234A
FAM234B FAM241A FAM24B FAM24B-CUZD1 FAM27C FAM27E5 FAM32A FAM3A FAM3C FAM43A FAM43B FAM47E FAM50A FAM50B FAM53A FAM53B FAM53C FAM66B FAM66C FAM76A FAM76B FAM78A FAM81A FAM86EP FAM91A1
FAN1 FANCA FANCB FANCC FANCD2 FANCE FANCF FANCG FANCI FANCL FANCM FANK1 FAR1 FARP2 FARS2 FARSA FARSB FAS FAS-AS1 FASN FASTK FASTKD1 FASTKD2 FASTKD3 FASTKD4
FASTKD5 FAU FBF1 FBH1 FBL FBN1 FBN2 FBXL12 FBXL13 FBXL14 FBXL15 FBXL17 FBXL18 FBXL19 FBXL19-AS1 FBXL3 FBXL4 FBXL5 FBXL8 FBXL9P FBXO10 FBXO15 FBXO2 FBXO21 FBXO22
FBXO24 FBXO25 FBXO27 FBXO3 FBXO30 FBXO31 FBXO32 FBXO33 FBXO36 FBXO38 FBXO39 FBXO4 FBXO40 FBXO41 FBXO42 FBXO44 FBXO45 FBXO46 FBXO48 FBXO5 FBXO6 FBXO7 FBXO8 FBXO9 FBXW11
FBXW2 FBXW4 FBXW5 FBXW7 FBXW9 FCHO1 FCHO2 FCHSD1 FCHSD2 FCMR FCRL6 FDFT1 FDPS FDX1 FDX2 FDXACB1 FDXR FECH FEM1A FEM1B FEM1C FEN1 FER FERMT1 FERMT3
FERRY3 FES FEZ1 FEZF1 FFAR4 FGD4 FGD6 FGF1 FGF12 FGF14-IT1 FGF18 FGF19 FGF2 FGF22 FGF8 FGF9 FGFBP3 FGFR1 FGFR1OP2 FGFR4 FGFRL1 FGGY FGL2 FGR FH
FHIP1A FHIP1B FHIP2A FHIT FHL1 FHOD1 FIBCD1 FIBP FICD FIG4 FIGLA FIGN FIGNL1 FILIP1 FIMP1 FIP1L1 FIRRM FIS1 FITM2 FIZ1 FJX1 FKBP10 FKBP11 FKBP14 FKBP15
FKBP1A FKBP1A-SDCBP2 FKBP1B FKBP2 FKBP3 FKBP4 FKBP5 FKBP7 FKBP8 FKBP9 FKBPL FKRP FLAD1 FLCN FLII FLJ13224 FLJ30679 FLJ33534 FLJ36000 FLJ37035 FLJ42351 FLJ44511 FLNB FLOT2 FLRT3
FLT3LG FLVCR1 FLVCR1-DT FLVCR2 FLYWCH1 FLYWCH2 FMC1 FMN2 FMNL2 FMNL3 FMO4 FMR1 FN3K FNBP1 FNBP1L FNBP4 FNDC11 FNDC3A FNDC4 FNDC8 FNIP1 FNTA FNTB FOSB FOSL1
FOSL2 FOXA3 FOXD2 FOXE1 FOXJ2 FOXJ3 FOXK1 FOXK2 FOXL2 FOXL2NB FOXM1 FOXN2 FOXN4 FOXO1 FOXO3 FOXO4 FOXP1 FOXRED1 FOXRED2 FOXS1 FPGS FPGT FPGT-TNNI3K FRA10AC1 FRAT2
FRG1 FRG1BP FRK FRMD6-AS1 FRMD8 FRRS1L FRS3 FRY FRYL FSAF1 FSCN1 FSD1 FSD1L FSIP1 FSTL3 FSTL4 FTCDNL1 FTH1 FTL FTO FTSJ1 FTSJ3 FTX FUBP1 FUCA1
FUNDC1 FUNDC2 FURIN FUS FUT2BP FUT4 FUT8 FXN FXR1 FXR2 FXYD1 FXYD5 FYCO1 FYN FYRD1 FYTTD1 FZD1 FZD2 FZD3 FZD4 FZD5 FZD7 FZD8 FZD9 FZR1
G2E3 G3BP1 G3BP2 G6PC3 G6PD GAA GAB1 GAB2 GABARAP GABARAPL1 GABPA GABPB1 GABPB1-IT1 GABPB2 GABRB1 GABRB2 GABRB3 GAD1 GAD2 GADD45A GADD45B GADD45G GADD45GIP1 GAK GALC
GALE GALK1 GALK2 GALNS GALNT10 GALNT11 GALNT12 GALNT13 GALNT17 GALNT18 GALNT2 GALNT3 GALNT4 GALNT6 GALNT7 GALR3 GALT GAN GANAB GANC GAPDH GAPVD1 GAR1 GAREM1 GARIN1A
GARIN5A GARRE1 GARS1 GART GAS1 GAS2 GAS2L1 GAS2L3 GAS5 GATAD1 GATAD2A GATAD2B GATC GATD1 GATD3 GATM GBA1 GBA1LP GBA2 GBE1 GBF1 GCA GCAT GCC1 GCC2
GCDH GCFC2 GCH1 GCHFR GCKR GCLC GCLM GCN1 GCNT2 GCSAM GCSH GDAP1 GDAP1L1 GDAP2 GDE1 GDF1 GDF9 GDI2 GDPD1 GDPD5 GDPGP1 GEM GEMIN2 GEMIN4 GEMIN5
GEMIN6 GEMIN7 GEMIN8 GEMIN8P4 GEN1 GET1 GET3 GET4 GFER GFI1 GFI1B GFOD1 GFOD2 GFOD3P GFPT1 GFUS GGA1 GGA2 GGA3 GGACT GGCT GGCX GGH GGNBP2 GGPS1
GGT7 GHDC GHITM GHR GID4 GID8 GIGYF2 GIMAP2 GIMAP7 GIMAP8 GIN1 GINM1 GINS1 GINS2 GINS3 GINS4 GIPC1 GIT1 GIT2 GJA1 GJB2 GJC1 GJD3 GK GK5
GLA GLB1 GLB1L GLCCI1 GLCE GLE1 GLG1 GLI1 GLI4 GLIPR1 GLIPR1L2 GLIPR2 GLMN GLMP GLO1 GLOD4 GLRA2 GLRB GLRX GLRX2 GLRX3 GLRX5 GLS GLS2 GLT8D1
GLTP GLTPD2 GLUD1 GLYCTK GLYR1 GM2A GMCL1 GMDS GMEB1 GMEB2 GMNN GMPPA GMPPB GMPR GMPR2 GMPS GNA11 GNA12 GNA13 GNAI1 GNAI2 GNAI3 GNAO1 GNAS-AS1 GNAT1
GNB1 GNB1L GNB4 GNG2 GNG3 GNG5 GNGT2 GNL2 GNL3 GNL3L GNMT GNPAT GNPDA1 GNPDA2 GNPNAT1 GNPTAB GNPTG GNRH2 GNRHR2 GNS GOLGA1 GOLGA2 GOLGA4 GOLGA5 GOLGA7
GOLGA8A GOLGA8B GOLGB1 GOLIM4 GOLM1 GOLM2 GOLPH3 GOLPH3L GOLT1A GOLT1B GON4L GON7 GOPC GORASP1 GORASP2 GOT1 GOT2 GP1BB GPAA1 GPALPP1 GPAM GPAT4 GPATCH1 GPATCH11 GPATCH2L
GPATCH3 GPATCH4 GPATCH8 GPBP1 GPBP1L1 GPC2 GPCPD1 GPD1 GPD1L GPD2 GPER1 GPHA2 GPHN GPI GPKOW GPM6A GPN2 GPN3 GPR101 GPR107 GPR108 GPR132 GPR135 GPR137 GPR137B
GPR137C GPR142 GPR148 GPR150 GPR153 GPR157 GPR15LG GPR160 GPR176 GPR180 GPR183 GPR19 GPR3 GPR37 GPR55 GPR62 GPR63 GPR68 GPR78 GPR85 GPRASP1 GPRASP2 GPRC5C GPRIN1 GPRIN2
GPRIN3 GPSM1 GPSM2 GPT2 GPX4 GPX7 GRAMD1A GRAMD1C GRAMD2A GRB2 GRHL1 GRHPR GRIA2 GRIA3 GRIK3 GRIN2A GRIN2C GRINA GRIPAP1 GRK2 GRK3 GRK4 GRK5 GRK6 GRN
GRPEL1 GRPEL2 GRSF1 GSDMD GSDME GSE1 GSK3A GSK3B GSR GSS GSTA4 GSTCD GSTK1 GSTM3 GSTM4 GSTO2 GSTP1 GSTT1 GSTZ1 GTF2A1 GTF2A2 GTF2B GTF2E2 GTF2F1 GTF2F2
GTF2H1 GTF2H3 GTF2H5 GTF2I GTF2IRD1 GTF2IRD2 GTF2IRD2B GTF3A GTF3C1 GTF3C2 GTF3C3 GTF3C4 GTF3C5 GTF3C6 GTPBP1 GTPBP10 GTPBP2 GTPBP3 GTPBP4 GTPBP8 GTSE1 GTSE1-DT GUCA1B GUCD1 GUCY1A1
GUCY1B1 GUF1 GUK1 GULP1 GUSB GUSBP1 GUSBP11 GXYLT1 GYG1 GYPC GYS1 H1-0 H1-10 H1-10-AS1 H1-2 H1-3 H1-4 H1-5 H2AC11 H2AC12 H2AC13 H2AC14 H2AC15 H2AC16 H2AC17
H2AC19 H2AC20 H2AC21 H2AC25 H2AC4 H2AC6 H2AC8 H2AJ H2AX H2AZ1 H2AZ2 H2BC10 H2BC11 H2BC12 H2BC13 H2BC14 H2BC15 H2BC17 H2BC21 H2BC26 H2BC4 H2BC5 H2BC8 H2BC9 H2BP1
H3-3A H3-3B H3C1 H3C10 H3C2 H3C6 H3C7 H3C8 H3P6 H4C1 H4C11 H4C12 H4C16 H4C3 H4C5 H4C7 H4C8 H6PD HAAO HABP4 HACD1 HACD2 HACD3 HACD4 HACE1
HACL1 HACL2 HADH HADHA HADHB HAGH HAGHL HAP1 HAPLN3 HAPSTR1 HAR1A HAR1B HARBI1 HARS1 HARS2 HAS2 HASPIN HAT1 HAUS1 HAUS2 HAUS3 HAUS4 HAUS6 HAUS7 HAUS8
HAX1 HBM HBP1 HBQ1 HBS1L HCFC1 HCFC1R1 HCFC2 HCG11 HCG18 HCG25 HCN3 HCRT HCRTR2 HCST HDAC1 HDAC10 HDAC11 HDAC2 HDAC3 HDAC4 HDAC5 HDAC6 HDAC7 HDDC2
HDDC3 HDGF HDGFL2 HDHD2 HDHD3 HDHD5-AS1 HDIP1 HDLBP HDX HEATR1 HEATR3 HEATR5A HEATR5B HEBP2 HECTD1 HECTD2 HECTD3 HECTD4 HELB HELLS HELQ HELT HELZ2 HEMK1 HEMK2
HENMT1 HEPH HEPN1 HERC1 HERC2P2 HERC3 HERC4 HERC5 HERC6 HERPUD1 HERPUD2 HES1 HES3 HES4 HES7 HEXA HEXA-AS1 HEXB HEXD HEXIM1 HEXIM2 HEY1 HEY2 HGFAC HGS
HGSNAT HHAT HHIP HIBADH HIBCH HIC1 HIF1A HIF1A-AS2 HIF1AN HIGD1A HIGD2A HIGD2B HIKESHI HILPDA HINFP HINT1 HINT2 HINT3 HIP1 HIPK1 HIPK2 HIPK3 HIRA HIRIP3 HIVEP2
HIVEP3 HK2 HLA-DPB2 HLA-DQA1 HLA-H HLCS HLTF HM13 HMBOX1 HMBS HMCES HMG20A HMG20B HMGA1 HMGB1 HMGB2 HMGB3 HMGCL HMGCLL1 HMGCR HMGCS1 HMGN1 HMGN2 HMGN3 HMGN4
HMGN5 HMGXB3 HMGXB4 HMMR HMOX1 HMOX2 HMSD HMX1 HMX2 HMX3 HNRNPA0 HNRNPA1 HNRNPA1P10 HNRNPA2B1 HNRNPA3 HNRNPAB HNRNPC HNRNPD HNRNPDL HNRNPF HNRNPH1 HNRNPH2 HNRNPH3 HNRNPK HNRNPL
HNRNPLL HNRNPM HNRNPR HNRNPU HNRNPUL1 HNRNPUL2 HNRNPUL2-BSCL2 HOATZ HOMER1 HOMER2 HOMEZ HOOK1 HOOK2 HOOK3 HOPX HOTAIRM1 HOXA1 HOXB2 HOXB4 HOXB7 HOXB9 HOXC10 HOXC13 HOXC4 HOXC5
HOXC6 HOXD8 HP1BP3 HPCA HPCAL1 HPCAL4 HPD HPDL HPF1 HPGD HPS1 HPS3 HPS4 HPS5 HPS6 HRAS HRH3 HS1BP3 HS2ST1 HS3ST3B1 HS6ST1 HSBP1 HSBP1L1 HSCB HSD11B1L
HSD11B2 HSD17B10 HSD17B11 HSD17B12 HSD17B14 HSD17B4 HSD3B7 HSDL1 HSDL2 HSF1 HSF2 HSF2BP HSF4 HSP90AA1 HSP90AB1 HSP90B1 HSPA13 HSPA14 HSPA1L HSPA2 HSPA4 HSPA4L HSPA5 HSPA6 HSPA8
HSPA9 HSPB1 HSPB6 HSPB8 HSPB9 HSPBAP1 HSPBP1 HSPD1 HSPE1 HSPE1-MOB4 HSPG2 HSPH1 HTATIP2 HTATSF1 HTR1E HTR7 HTRA2 HTT HTT-AS HUNK HUS1 HVCN1 HYAL2 HYAL3 HYCC1
HYCC2 HYDIN HYKK HYMAI HYOU1 HYPK IAH1 IARS1 IARS2 IBA57 IBTK ICA1 ICA1L ICAM1 ICAM2 ICAM3 ICAM4 ICAM5 ICE1 ICE2 ICMT ICOS ICOSLG ID1 ID2
ID3 ID4 IDE IDH1 IDH2 IDH3A IDH3B IDH3G IDI1 IDNK IDS IDUA IER2 IER3 IER3IP1 IER5 IER5L IFFO1 IFFO2 IFI16 IFI27L1 IFI27L2 IFI35 IFI44L IFIH1
IFIT5 IFITM1 IFITM10 IFITM2 IFITM5 IFNAR1 IFNAR2 IFNGR1 IFNGR2 IFNLR1 IFRD2 IFT122 IFT140 IFT172 IFT20 IFT22 IFT25 IFT27 IFT38 IFT43 IFT46 IFT52 IFT54 IFT56 IFT57
IFT70A IFT70B IFT74 IFT80 IFT81 IFT88 IGDCC4 IGF1 IGF1R IGF2-AS IGF2BP2 IGF2BP3 IGF2R IGFBP3 IGFBPL1 IGFLR1 IGHMBP2 IGSF22 IGSF8 IGSF9B IK IKBIP IKBKB IKBKE IKZF2
IKZF3 IKZF5 IL10 IL10RA IL11RA IL12A IL12B IL13 IL15 IL15RA IL17D IL17RA IL17RB IL17RD IL17REL IL18RAP IL1RAP IL1RN IL2 IL21R IL27 IL2RB IL2RG IL3RA IL4I1
IL6 IL6R IL6ST IL7 ILDR1 ILF2 ILF3 ILK ILKAP ILRUN IMMP1L IMMP2L IMMT IMP3 IMP4 IMPA1 IMPA2 IMPDH1 IMPDH2 INA INAFM1 INAVA INCA1 INCENP ING1
ING2 ING3 ING4 ING5 INHA INHBE INIP INKA1 INKA2 INO80 INO80C INO80D INO80E INPP1 INPP4A INPP5A INPP5B INPP5D INPP5E INPP5F INPP5K INPPL1 INSIG1 INSIG2 INSM2
INSR INTS1 INTS10 INTS11 INTS12 INTS13 INTS14 INTS15 INTS2 INTS3 INTS4 INTS5 INTS6 INTS6L INTS7 INTS8 INTS9 INVS IP6K1 IP6K2 IPMK IPO11 IPO13 IPO4 IPO7
IPO8 IPO9 IPPK IQCB1 IQCC IQCE IQCH IQCK IQGAP1 IQGAP2 IQGAP3 IQSEC1 IQSEC2 IQUB IRAG1-AS1 IRAG2 IRAK1 IRAK1BP1 IRAK4 IREB2 IRF1 IRF2 IRF2BP2 IRF2BPL IRF3
IRF5 IRF6 IRF7 IRF8 IRF9 IRGC IRGQ IRS2 IRX5 IRX6 ISCA1 ISCA2 ISCU ISG15 ISG20 ISG20L2 ISLR2 ISOC1 ISOC2 IST1 ISX ISY1 ISY1-RAB43 ITCH ITFG1
ITFG2 ITGA3 ITGA4 ITGA9 ITGAL ITGAV ITGB1 ITGB1BP1 ITGB3 ITGB8 ITM2C ITPA ITPK1 ITPK1-AS1 ITPKA ITPKC ITPR1 ITPR2 ITPR3 ITPRID1 ITPRID2 ITPRIPL1 ITSN1 ITSN2 IVD
IVNS1ABP IWS1 IZUMO4 JADE1 JADE2 JAG1 JAGN1 JAK1 JAK2 JAK3 JAKMIP1 JAM2 JAM3 JARID2 JAZF1 JAZF1-AS1 JHY JKAMP JMJD1C JMJD4 JMJD6 JMJD7 JMJD7-PLA2G4B JMJD8 JMY
JOSD1 JOSD2 JPH1 JPT1 JPT2 JPX JRK JRKL JTB JUN JUNB JUND KANK1 KANK3 KANSL1L KANSL2 KANSL3 KARS1 KASH5 KAT2A KAT5 KAT6A KAT6B KAT7 KAT8
KATNA1 KATNAL1 KATNB1 KATNBL1 KATNIP KAZALD1 KBTBD11 KBTBD2 KBTBD3 KBTBD4 KBTBD6 KBTBD7 KBTBD8 KCMF1 KCNA2 KCNA7 KCNAB2 KCNB1 KCNC1 KCNC3 KCNC4 KCND2 KCNG1 KCNH6 KCNH7
KCNH8 KCNJ12 KCNJ18 KCNJ2 KCNJ6 KCNJ8 KCNK1 KCNK12 KCNK17 KCNK3 KCNK5 KCNMB4 KCNN1 KCNN2 KCNN3 KCNQ1OT1 KCNQ5 KCNS2 KCNT1 KCTD10 KCTD11 KCTD12 KCTD13 KCTD15 KCTD16
KCTD19 KCTD2 KCTD20 KCTD21 KCTD3 KCTD5 KCTD6 KCTD7 KCTD9 KDELR2 KDELR3 KDM1A KDM1B KDM2A KDM2B KDM3A KDM3B KDM4A KDM4B KDM4C KDM4D KDM5A KDM5B KDM5C KDM6A
KDM7A KDM8 KDSR KEAP1 KGD4 KHDC4 KHDRBS1 KHDRBS2 KHDRBS3 KHK KHNYN KHSRP KIAA0040 KIAA0232 KIAA0319 KIAA0319L KIAA0513 KIAA0586 KIAA0753 KIAA0825 KIAA0930 KIAA1143 KIAA1191 KIAA1217 KIAA1328
KIAA1586 KIAA1958 KIAA2013 KICS2 KIDINS220 KIF11 KIF13A KIF14 KIF15 KIF16B KIF17 KIF18A KIF18B KIF1A KIF1B KIF1C KIF20A KIF20B KIF21A KIF21B KIF22 KIF23 KIF24 KIF26A KIF26B
KIF27 KIF2A KIF2C KIF3A KIF3C KIF4A KIF5B KIF5C KIF6 KIF9 KIFAP3 KIFBP KIFC2 KIFC3 KIN KIRREL1 KIZ KLC1 KLC2 KLC4 KLF1 KLF10 KLF11 KLF12 KLF13
KLF16 KLF2 KLF3 KLF5 KLF6 KLF7 KLF9 KLHDC1 KLHDC10 KLHDC2 KLHDC3 KLHDC8B KLHDC9 KLHL10 KLHL11 KLHL12 KLHL13 KLHL17 KLHL18 KLHL2 KLHL20 KLHL21 KLHL22 KLHL23 KLHL24
KLHL25 KLHL26 KLHL27 KLHL28 KLHL29 KLHL3 KLHL32 KLHL33 KLHL35 KLHL36 KLHL38 KLHL42 KLHL5 KLHL6 KLHL7 KLHL8 KLHL9 KLK12 KLK13 KLLN KMT2C KMT2D KMT2E KMT5A KMT5B
KMT5C KNL1 KNOP1 KNTC1 KPNA1 KPNA2 KPNA3 KPNA4 KPNA5 KPNA6 KPNB1 KRABD3 KRABD4 KRCC1 KREMEN1 KREMEN2 KRI1 KRIT1 KRR1 KRT10-AS1 KRT3 KRT36 KRTCAP2 KTN1 KTN1-AS1
KXD1 KYAT1 KYAT3 L1TD1 L2HGDH L3HYPDH L3MBTL1 L3MBTL2 L3MBTL3 L3MBTL4 LACTB LACTB2 LAGE3 LAMA2 LAMB1 LAMP1 LAMP3 LAMP5 LAMTOR1 LAMTOR2 LAMTOR3 LAMTOR4 LAMTOR5 LANCL1 LANCL2
LAP3 LAPTM4A LAPTM5 LARGE1 LARGE2 LARP1 LARP1B LARP4 LARP7 LARS1 LARS2 LASP1 LATS1 LATS2 LBH LBR LCA5 LCA5L LCK LCLAT1 LCMT1 LCMT2 LCN10 LCOR LCORL
LCP1 LCP2 LCTL LDAH LDB1 LDHA LDHC LDLRAD3 LDLRAP1 LDOC1 LEF1 LEKR1 LEMD2 LEMD3 LENG1 LENG8 LENG9 LEO1 LEPR LEPROT LETM1 LETM2 LETMD1 LGALS1 LGALS17A
LGALS3 LGALSL LGMN LGR4 LHFPL1 LHFPL2 LHFPL6 LHPP LHX2 LHX4 LHX5 LIAS LIAT1 LIF LIG1 LIG3 LIG4 LIMA1 LIMD1 LIMD2 LIME1 LIMK1 LIMS1 LIN28A LIN28B
LIN37 LIN52 LIN54 LIN7B LIN7C LIN9 LINC00028 LINC00173 LINC00200 LINC00221 LINC00235 LINC00261 LINC00265 LINC00273 LINC00309 LINC00324 LINC00336 LINC00339 LINC00426 LINC00460 LINC00467 LINC00469 LINC00471 LINC00475 LINC00485
LINC00526 LINC00574 LINC00597 LINC01011 LINC01465 LINC01547 LINC01600 LINC01621 LINC01816 LINC02693 LINC02875 LINC02909 LINC03040 LINGO1 LINGO2 LINGO3 LINS1 LIPA LIPT1 LIPT2 LIX1L LKAAEAR1 LLGL1 LMAN1 LMAN2
LMBR1 LMBR1L LMBRD1 LMBRD2 LMCD1 LMF2 LMLN LMNA LMNB1 LMNB2 LMNTD2 LMO2 LMO4 LMOD1 LMTK3 LMX1A LNP1 LNPEP LNPK LNX2 LOC100126784 LOC100128076 LOC100128398 LOC100128531 LOC100129083
LOC100129361 LOC100129518 LOC100129917 LOC100130451 LOC100130691 LOC100130700 LOC100130849 LOC100130950 LOC100130987 LOC100130992 LOC100131347 LOC100131564 LOC100131655 LOC100131691 LOC100132077 LOC100132111 LOC100132215 LOC100132356 LOC100132891 LOC100133091 LOC100134368 LOC100268168 LOC100287015 LOC100287042 LOC100287944
LOC100288069 LOC100288181 LOC100288748 LOC100288842 LOC100288846 LOC100288911 LOC100289230 LOC100289361 LOC100289495 LOC100289511 LOC100289561 LOC100294362 LOC100379224 LOC100505478 LOC100505549 LOC100505622 LOC100505658 LOC100505666 LOC100506023 LOC100506083 LOC100506136 LOC100506207 LOC100506368 LOC100506469 LOC100506474
LOC100506548 LOC100506746 LOC100506804 LOC100506844 LOC100507053 LOC100507156 LOC100507217 LOC100507250 LOC100507346 LOC100507373 LOC100507462 LOC100507501 LOC100507557 LOC100507564 LOC100507577 LOC100630918 LOC100630923 LOC113230 LOC148413 LOC148709 LOC150776 LOC153684 LOC155060 LOC220729 LOC256880
LOC257396 LOC283194 LOC283335 LOC283710 LOC283731 LOC283856 LOC284023 LOC284080 LOC284648 LOC284661 LOC284837 LOC284865 LOC284950 LOC285484 LOC285626 LOC285847 LOC286059 LOC286190 LOC286367 LOC339803 LOC339807 LOC339874 LOC344967 LOC374443 LOC375196
LOC389247 LOC399815 LOC400927 LOC401463 LOC440028 LOC440434 LOC440600 LOC440700 LOC441242 LOC554206 LOC63930 LOC642846 LOC642852 LOC643201 LOC643339 LOC643770 LOC644189 LOC644554 LOC644656 LOC644961 LOC645166 LOC645434 LOC646626 LOC646762 LOC646903
LOC647323 LOC648691 LOC648987 LOC652276 LOC654342 LOC728323 LOC728392 LOC728613 LOC728730 LOC728739 LOC728743 LOC728752 LOC729506 LOC729609 LOC729966 LOC729970 LOC730101 LOC93622 LOH12CR2 LONP1 LONP2 LONRF1 LONRF2 LOXHD1 LOXL1
LOXL3 LPAR5 LPCAT1 LPCAT2 LPCAT3 LPCAT4 LPGAT1 LPIN2 LPIN3 LPXN LRATD1 LRATD2 LRBA LRCH1 LRCH3 LRCH4 LRFN2 LRFN3 LRFN4 LRGUK LRIF1 LRIG1 LRIG2 LRP1 LRP10
LRP11 LRP12 LRP2 LRP6 LRP8 LRPAP1 LRPPRC LRR1 LRRC1 LRRC10B LRRC14 LRRC20 LRRC23 LRRC24 LRRC25 LRRC26 LRRC27 LRRC28 LRRC32 LRRC34 LRRC36 LRRC37A3 LRRC38 LRRC4 LRRC40
LRRC41 LRRC42 LRRC43 LRRC45 LRRC46 LRRC47 LRRC4B LRRC56 LRRC57 LRRC58 LRRC61 LRRC73 LRRC8A LRRC8B LRRC8C LRRC8C-DT LRRC8D LRRFIP2 LRRIQ3 LRRK1 LRRK2 LRRN1 LRRN4 LRSAM1 LRTOMT
LRWD1 LSAMP LSG1 LSM1 LSM10 LSM11 LSM12 LSM14A LSM14B LSM3 LSM4 LSM5 LSM7 LSP1 LSR LSS LTA4H LTAP1 LTB4R2 LTBP2 LTC4S LTN1 LTO1 LTV1 LUC7L
LUC7L2 LUC7L3 LURAP1 LUZP1 LUZP2 LUZP6 LXN LY6E LY6E-DT LY75 LY75-CD302 LY9 LYAR LYL1 LYN LYPD3 LYPD5 LYPLA1 LYPLA2 LYPLAL1 LYRM1 LYRM2 LYRM4 LYRM7 LYRM9
LYSET LYSMD1 LYSMD3 LYSMD4 LYST LZIC LZTFL1 LZTR1 M6PR MAB21L3 MACC1 MACF1 MACIR MACO1 MACROD1 MACROD2 MACROD2-AS1 MACROH2A1 MAD1L1 MAD2L1 MAD2L1BP MAD2L2 MADD MAEA MAF1
MAFA MAFB MAFF MAFG MAFG-AS1 MAGEA12 MAGED2 MAGEE2 MAGEF1 MAGEH1 MAGI1 MAGI3 MAGIX MAGOH MAGOHB MAGT1 MAIP1 MAK MAK16 MAL MALAT1 MALSU1 MALT1 MAML1 MAML2
MAML3 MAMSTR MAN1A1 MAN1A2 MAN1B1 MAN1C1 MAN2A1 MAN2A2 MAN2B1 MAN2C1 MANBA MANBAL MANEA MANEAL MANF MAOA MAP10 MAP1B MAP1LC3B MAP1LC3B2 MAP1LC3C MAP2 MAP2K1 MAP2K2 MAP2K3
MAP2K4 MAP2K5 MAP2K6 MAP2K7 MAP3K1 MAP3K10 MAP3K11 MAP3K12 MAP3K13 MAP3K14 MAP3K20 MAP3K3 MAP3K4 MAP3K5 MAP3K6 MAP3K8 MAP3K9 MAP4 MAP4K1 MAP4K3 MAP4K5 MAP6D1 MAP7 MAP7D1 MAP7D2
MAP9 MAPDA MAPK1 MAPK11 MAPK12 MAPK13 MAPK14 MAPK1IP1L MAPK6 MAPK7 MAPK8IP2 MAPK8IP3 MAPKAP1 MAPKAPK2 MAPKAPK3 MAPKAPK5 MAPKAPK5-AS1 MAPKBP1 MAPRE1 MAPRE3 MAPT MARCHF1 MARCHF2 MARCHF3 MARCHF5
MARCHF6 MARCHF7 MARCHF8 MARCHF9 MARCKS MARCKSL1 MARF1 MARK1 MARK2 MARK3 MARS1 MARS2 MARVELD1 MARVELD2 MARVELD3 MASP1 MAST2 MAST3 MASTL MAT2A MAT2B MATCAP1 MATCAP2 MATN2 MATR3
MAVS MAX MAZ MB21D2 MBD1 MBD2 MBD3 MBD4 MBD5 MBD6 MBLAC1 MBLAC2 MBNL1 MBNL2 MBNL3 MBOAT1 MBOAT2 MBOAT7 MBP MBTD1 MBTPS1 MBTPS2 MC3R MCAM MCAT
MCC MCCC1 MCCC2 MCCD1 MCEE MCFD2 MCL1 MCM10 MCM2 MCM3 MCM3AP MCM3AP-AS1 MCM4 MCM5 MCM6 MCM7 MCM8 MCMBP MCMDC2 MCOLN1 MCOLN2 MCOLN3 MCPH1 MCRIP1 MCRIP2
MCRS1 MCTS2 MCU MCUB MCUR1 MDC1 MDFI MDFIC MDH1 MDH1B MDH2 MDM2 MDM4 MDN1 MDP1 ME2 MEA1 MEAF6 MEAK7 MECOM MECP2 MECR MED10 MED11 MED12L
MED13 MED14 MED16 MED17 MED18 MED19 MED20 MED21 MED22 MED24 MED25 MED26 MED27 MED28 MED29 MED30 MED4 MED6 MED7 MED9 MEF2A MEGF10 MEGF8 MEGF9 MEI1
MEIG1 MEIS2 MELK MELTF MELTF-AS1 MEMO1 MEN1 MEOX2 MEPCE MERTK MESD MESP1 MESP2 MEST METAP1 METAP1D METAP2 METTL1 METTL13 METTL14 METTL15 METTL16 METTL17 METTL18 METTL21A
METTL22 METTL23 METTL25 METTL25B METTL26 METTL27 METTL2B METTL3 METTL4 METTL5 METTL8 METTL9 MEX3B MEX3C MEX3D MFAP1 MFAP3 MFAP3L MFGE8 MFHAS1 MFN1 MFN2 MFNG MFSD11 MFSD12
MFSD2A MFSD6 MFSD6L MFSD8 MGA MGAT1 MGAT2 MGAT3 MGC16275 MGC2889 MGLL MGME1 MGMT MGRN1 MGST3 MIA2 MIA3 MIAT MIB1 MIB2 MICAL1 MICAL2 MICAL3 MICALL1 MICALL2
MICOS10 MICOS10-NBL1 MICOS13 MICU2 MICU3 MID1IP1 MIDEAS MIDN MIEF1 MIEF2 MIEN1 MIER1 MIER2 MIF MIF4GD MIGA1 MIGA2 MIIP MIMS1 MIMS2 MIMT1 MINDY1 MINDY2 MINDY3 MINDY4
MINK1 MINPP1 MIOS MIPEP MIPOL1 MIR100HG MIR106B MIR10A MIR1181 MIR1204 MIR1207 MIR1229 MIR124-2 MIR124-3 MIR1248 MIR1253 MIR1258 MIR125B2 MIR1260B MIR1281 MIR1282 MIR1292 MIR130A MIR130B MIR132
MIR138-1 MIR141 MIR142 MIR145 MIR148A MIR153-1 MIR1538 MIR1539 MIR155HG MIR17 MIR17HG MIR181A2HG MIR18A MIR1908 MIR191 MIR1915 MIR1915HG MIR193B MIR199A1 MIR19A MIR19B1 MIR200C MIR20A MIR21 MIR210
